ovarian dysgenesis 9
Xenopus tropicalis, Alliance of Genome Resources disease annotations

A 46 XX gonadal dysgenesis characterized by severe nonsyndromic primary ovarian insufficiency with primary amenorrhea, hypoplastic or absent ovaries, and delayed bone age that has material basis in homozygous mutation in the SPIDR gene on chromosome 8q11.

Identifier: DOID:0061013
Synonyms: ODG9
Parent terms: is a autosomal recessive disease; is a 46 XX gonadal dysgenesis
Evidence codes: IEA electronic annotation

Associated genes (1):
- spidr (scaffold protein involved in DNA repair): implicated via orthology, IEA based on SPIDR (Hsa)
